Opsismodysplasia
Homo sapiens, Orphanet rare diseases and associated genes

A rare skeletal dysplasia characterized by pre-or postnatal severe rhizomelic micromelia with short long bones (congenital dwarfism), extremely short feet and hands, major delay in skeletal ossification, metaphyseal cupping, severe platyspondyly, muscular hypotonia and facial dysmorphism (including macrocephaly, large anterior fontanelle, arched and prominent eyebrows, hypertelorism, exophthalmos, depressed nasal bridge, small anteverted nose with relatively broad nares, long philtrum and thin upper lip). Patients also present with short neck, narrow, bell-shaped thorax. Circumferential skin creases (especially in the upper arms, hands, and feet) and recurrent respiratory tract infections (that followed a fatal course in some cases) have also been reported.

Identifier: ORPHA:2746
Parent terms: is a Spondylodysplastic dysplasia

Associated genes (1):
- INPPL1 (inositol polyphosphate phosphatase like 1): disease-causing germline mutation(s), PMID:23273567 PMID:23263569
